Organism: Rattus norvegicus
Source: Gene Ontology annotations
Aspect: biological process
Further genes annotated only to more specific terms: 1902
Evidence codes: IDA direct assay; IEA electronic annotation; IGI genetic interaction; IMP mutant phenotype; IPI physical interaction; ISO sequence orthology; ISS sequence or structural similarity; TAS traceable author statement

Genes annotated directly (45):
- Pde4d (phosphodiesterase 4D): involved in, IDA PMID:11134006
- Tap2 (transporter 2, ATP binding cassette subfamily B member): involved in, IDA PMID:12047747
- Ccnb1 (cyclin B1): involved in, IDA PMID:19136513
- Cdk1 (cyclin-dependent kinase 1): involved in, IDA PMID:19136513
- Nr3c1 (nuclear receptor subfamily 3, group C, member 1): involved in, TAS PMID:15310238
- Mgp (matrix Gla protein): involved in, IPI with ChEBI:26020, ChEBI:35156, Ahsg, Pf4 PMID:12676928
- Sds (serine dehydratase): involved in, IDA PMID:11906824
- Gch1 (GTP cyclohydrolase 1): involved in, IDA PMID:11818540; IDA PMID:9685352
- Snap23 (synaptosome associated protein 23): involved in, IDA PMID:10051443
- Prnp (prion protein): involved in, IGI with RGDID:3285, RGDID:3443 PMID:37819170
- Abcg2 (ATP binding cassette subfamily G member 2): involved in, IDA PMID:15255930
- Ap3b1 (adaptor related protein complex 3 subunit beta 1): acts upstream of or within, ISO | involved in, IEA
- Tgfbr3 (transforming growth factor beta receptor 3): involved in, IDA PMID:12385827
- Max (MYC associated transcriptional regulator X): involved in, IDA PMID:18271930
- Grin1 (glutamate ionotropic receptor NMDA type subunit 1): involved in, IDA PMID:22493736
- Gldc (glycine decarboxylase): involved in, IDA PMID:6778858
- Pf4 (platelet factor 4): involved in, IPI with ChEBI:26020, ChEBI:35156, Ahsg, Mgp PMID:12676928
- Shank1 (SH3 and multiple ankyrin repeat domains 1): involved in, IDA PMID:10433269
- Rbpms (RNA binding protein, mRNA processing factor): involved in, IMP PMID:37548402
- Pde4dip (phosphodiesterase 4D interacting protein): involved in, IDA PMID:11134006
- Atpaf1: involved in, IEA
- Gchfr (GTP cyclohydrolase I feedback regulator): involved in, IDA PMID:11818540; IDA PMID:15448133; IDA PMID:9685352
- Drc1 (dynein regulatory complex subunit 1): acts upstream of or within, ISO | involved in, IEA
- Myo5a (myosin VA): involved in, IMP PMID:11470781
- Txnrd2 (thioredoxin reductase 2): involved in, TAS PMID:9988709
- Vamp8 (vesicle-associated membrane protein 8): involved in, IDA PMID:10336434; IEA
- Vamp3 (vesicle-associated membrane protein 3): involved in, IDA PMID:10051443
- Adgrl4 (adhesion G protein-coupled receptor L4): involved in, IDA PMID:11050079
- Zfp148 (zinc finger protein 148): involved in, IMP PMID:8943318
- Nup210 (nucleoporin 210): involved in, IDA PMID:11453980
- Hmgb1 (high mobility group box 1): involved in, IDA PMID:1547772
- Stx4 (syntaxin 4): involved in, IDA PMID:10051443; IEA
- Vamp2 (vesicle-associated membrane protein 2): involved in, IDA PMID:10051443
- Ap3b2 (adaptor related protein complex 3 subunit beta 2): acts upstream of or within, ISO | involved in, IEA
- Spp2 (secreted phosphoprotein 2): involved in, IPI with ChEBI:26020, ChEBI:35156, Ahsg, Mgp PMID:12676928
- AABR07064719.2: involved in, IEA
- Slc24a2 (solute carrier family 24 member 2): involved in, IMP PMID:12377762
- Epb41 (erythrocyte membrane protein band 4.1): involved in, IDA PMID:11274145
- Lonp1 (lon peptidase 1, mitochondrial): involved in, IMP PMID:12082077
- Atf1 (activating transcription factor 1): involved in, IMP PMID:10770487
- Ap2m1 (adaptor related protein complex 2 subunit mu 1): involved in, IDA PMID:2870069
- Apcs (amyloid P component, serum): involved in, IPI with ChEBI:26020, ChEBI:35156, Ahsg, Mgp PMID:12676928
- Ahsg (alpha-2-HS-glycoprotein): involved in, IPI with ChEBI:26020, ChEBI:35156, Mgp, Pf4 PMID:12676928
- Dlgap3 (DLG associated protein 3): involved in, IDA PMID:10433269
- Mat1a (methionine adenosyltransferase 1A): involved in, IDA PMID:10873471; IDA PMID:19497982; IDA PMID:9202427

Genes annotated directly: involved in, ISS; ISO (6):
- Add2 (adducin 2)
- Apc (APC regulator of WNT signaling pathway)
- Capn3 (calpain 3)
- Dlg4 (discs large MAGUK scaffold protein 4)
- Hes5 (hes family bHLH transcription factor 5)
- Ppid (peptidylprolyl isomerase D)

Genes annotated directly: involved in, IEA; ISO (26):
- Aimp2 (aminoacyl tRNA synthetase complex-interacting multifunctional protein 2)
- Anks4b (ankyrin repeat and sterile alpha motif domain containing 4B)
- Becn1 (beclin 1)
- Dhx9 (DExH-box helicase 9)
- Dmd (dystrophin)
- Dmtn (dematin actin binding protein)
- Dnajb12 (DnaJ heat shock protein family (Hsp40) member B12)
- Dnajb14 (DnaJ heat shock protein family (Hsp40) member B14)
- Fgb (fibrinogen beta chain)
- Frey1 (Frey regulator of sperm-oocyte fusion 1)
- Gemin2 (gem (nuclear organelle) associated protein 2)
- Jchain (joining chain of multimeric IgA and IgM)
- Kmt2a (lysine methyltransferase 2A)
- Lamc1 (laminin subunit gamma 1)
- Mdm2 (MDM2 proto-oncogene)
- Pard6b (par-6 family cell polarity regulator beta)
- Pex14 (peroxisomal biogenesis factor 14)
- Pml (PML nuclear body scaffold)
- Snx9 (sorting nexin 9)
- Tead1 (TEA domain transcription factor 1)
- Tfap4 (transcription factor AP-4)
- Traf2 (Tnf receptor-associated factor 2)
- Tspan4 (tetraspanin 4)
- Ush1c (USH1 protein network component harmonin)
- Usp25 (ubiquitin specific peptidase 25)
- Wdr19 (WD repeat domain 19)

Genes annotated directly: acts upstream of or within, ISO (26):
- Catspert (catsper channel auxiliary subunit tau)
- Cd74 (CD74 molecule)
- Cfap70 (cilia and flagella associated protein 70)
- Clgn (calmegin)
- Cmtm4 (CKLF-like MARVEL transmembrane domain containing 4)
- Cntln (centlein)
- Cp (ceruloplasmin)
- Dcaf5 (DDB1 and CUL4 associated factor 5)
- Dlg5 (discs large MAGUK scaffold protein 5)
- Ext1 (exostosin glycosyltransferase 1)
- Igsf3 (immunoglobulin superfamily, member 3)
- Kcnq3 (potassium voltage-gated channel subfamily Q member 3)
- Large1 (LARGE xylosyl- and glucuronyltransferase 1)
- Mbd2 (methyl-CpG binding domain protein 2)
- Megf8 (multiple EGF-like-domains 8)
- Mgrn1 (mahogunin ring finger 1)
- Nlrp5 (NLR family, pyrin domain containing 5)
- Ooep (oocyte expressed protein)
- Pmfbp1 (polyamine modulated factor 1 binding protein 1)
- Ric3 (RIC3 acetylcholine receptor chaperone)
- RT1-DMa (RT1 class II, locus DMa)
- Smarcb1 (SWI/SNF related BAF chromatin remodeling complex subunit B1)
- Spmip6 (sperm microtubule inner protein 6)
- Sptbn4 (spectrin, beta, non-erythrocytic 4)
- Sun5 (Sad1 and UNC84 domain containing 5)
- Taf10 (TATA-box binding protein associated factor 10)

Genes annotated directly: involved in, ISO (25):
- Axin1 (axin 1)
- Bid (BH3 interacting domain death agonist)
- Cd247 (Cd247 molecule)
- Det1 (DET1 partner of COP1 E3 ubiquitin ligase)
- Fga (fibrinogen alpha chain)
- Fgg (fibrinogen gamma chain)
- Gmnn (geminin, DNA replication inhibitor)
- Hacd1 (3-hydroxyacyl-CoA dehydratase 1)
- Hsf1 (heat shock transcription factor 1)
- Ikbkg (inhibitor of nuclear factor kappa B kinase regulatory subunit gamma)
- Irgm (immunity-related GTPase M)
- Llgl1 (LLGL scribble cell polarity complex component 1)
- Mdm4 (MDM4 regulator of p53)
- Mitf (melanocyte inducing transcription factor)
- Nckap1l (NCK associated protein 1 like)
- Nemf (nuclear export mediator factor)
- Otx2 (orthodenticle homeobox 2)
- Rims1 (regulating synaptic membrane exocytosis 1)
- Slc25a46 (solute carrier family 25, member 46)
- Ssbp3 (single stranded DNA binding protein 3)
- Tapbp (TAP binding protein)
- Tead2 (TEA domain transcription factor 2)
- Tiam1 (TIAM Rac1 associated GEF 1)
- Tp53 (tumor protein p53)
- Yap1 (Yes1 associated transcriptional regulator)

Genes annotated directly: involved in, ISS; IEA; ISO (4):
- Hes1 (hes family bHLH transcription factor 1)
- Slc2a1 (solute carrier family 2 member 1)
- Sox9 (SRY-box transcription factor 9)
- Zw10 (zw10 kinetochore protein)

GO term: protein-containing complex assembly
The aggregation, arrangement and bonding together of a set of macromolecules to form a protein-containing complex.
Identifier: GO:0065003
Synonyms: cellular protein complex assembly
Parent terms: is a cellular component assembly; is a protein-containing complex organization
Child terms with annotated genes: septin ring assembly (1); MHC protein complex assembly (14); peptide antigen assembly with MHC protein complex (14); steroid hormone receptor complex assembly (1); SRP-dependent cotranslational protein targeting to membrane, signal sequence recognition (4); tubulin complex assembly (9); signal complex assembly (2); transforming growth factor beta receptor complex assembly (3); NADH dehydrogenase complex assembly (40); SCF complex assembly (2); COP9 signalosome assembly (4); synaptic vesicle priming (23); cytochrome complex assembly (47); protein-RNA complex assembly (1024); myosin filament assembly (5); mitochondrial respiratory chain complex assembly (103); integrin activation (11); respiratory chain complex II assembly (4); SNARE complex assembly (17); SAGA complex assembly (1); proteasome assembly (13); pore complex assembly (22); COPII vesicle coat assembly (12); clathrin coat assembly (21); chaperone-mediated protein complex assembly (20); protein polymerization (100); protein complex oligomerization (291); kinetochore assembly (27); dense core granule priming (4); radial spoke assembly (3); protein-DNA complex assembly (128); protein-lipid complex assembly (26); proton-transporting two-sector ATPase complex assembly (18); mitochondrial outer membrane translocase complex assembly (1); axonemal dynein complex assembly (38); death-inducing signaling complex assembly (2); podosome assembly (9); protein-containing complex assembly involved in synapse maturation (1); DNA repair complex assembly (8); apoptosome assembly (2); ripoptosome assembly (3); canonical inflammasome complex assembly (7); AIM2 inflammasome complex assembly (2); non-canonical inflammasome complex assembly (3); integrator complex assembly (1); heterotrimeric G-protein complex assembly (1); pyroptosome complex assembly (2); beta-catenin destruction complex assembly (1); Wnt signalosome assembly (1); eukaryotic translation initiation factor 2 complex assembly (1); TORC1 complex assembly (2); RNA polymerase I assembly (1); RNA polymerase II core complex assembly (2); RNA polymerase III assembly (1)
